Organism: Xenopus laevis
Source: Gene Ontology annotations
Aspect: cellular component
Evidence codes: IEA electronic annotation

Genes annotated directly (2):
- taf1a.L (TATA-box binding protein associated factor, RNA polymerase I, A L homeolog): part of, IEA
- taf1b.L (TATA-box binding protein associated factor, RNA polymerase I, B L homeolog): part of, IEA

GO term: RNA polymerase I transcription regulator complex
A transcription factor complex that acts at a regulatory region of a gene transcribed by RNA polymerase I.
Identifier: GO:0000120
Parent terms: is a transcription regulator complex; is a nuclear protein-containing complex; part of nucleolus
Child terms with annotated genes: RNA polymerase I core factor complex (1)
